Organism: Macaca mulatta
Source: Gene Ontology annotations
Aspect: biological process
Evidence codes: IEA electronic annotation

Genes annotated directly (1):
- RGS14 (regulator of G protein signaling 14): involved in, IEA

GO term: zygote asymmetric cell division
The division of the zygote into two daughter cells that will adopt developmentally distinct potentials.
Identifier: GO:0010070
Parent terms: is a asymmetric cell division
